MP_ABNORMAL_HINDLIMB_ZEUGOPOD_MORPHOLOGY
Mus musculus, MSigDB 2026.2.Mm, Mammalian Phenotype Ontology

any structural anomaly of the distal elements of the hindlimb including the tibia and fibula

Exact source: MP:0003857

Members (391):
4933430I17Rik, Aak1, Acadm, Acan, Acp5, Acsl4, Adamts17, Adamtsl3, Adgrv1, Adnp2, Aff3, Ahsg, Akap11, Aktip, Alx4, Amt, Ankib1, Ankrd27, Ano5, Aplp2, App, Aqp9, Arap1, Arid4a, Arid5b,
Arih1, Arl15, Arsb, Ascc3, Atad2b, Atg13, Atp6v0d1, Atp8b1, Atxn7l3, B3gat3, Bach2, Bbs5, Bbs9, Bicdl1, Bmp5, Bnip2, Bpnt2, Brd4, Bscl2, Btbd9, C1rl, Cab39, Cant1, Capn10, Cbfb,
Cbs, Cbx6, Ccdc33, Ccn2, Cd44, Cemip, Cert1, Chd2, Chpf, Chst11, Chst12, Chst14, Chsy1, Chsy3, Col1a1, Col1a2, Col2a1, Col9a1, Col9a2, Colec10, Comp, Cox6b1, Cpap, Csf1, Csgalnact1,
Cst5, Cst6, Cstb, Ctsk, Cxxc5, Cyp27b1, Cyp51, Dbndd2, Dcaf5, Ddr2, Dennd10, Dhx9, Dmd, Dnajc21, Dnase1l2, Dnmt3a, Dpp9, Drg2, Duox2, Duoxa2, Dym, Ebf2, Echs1, Ecrg4, Edem1,
Egr1, Egr2, Elapor1, Elovl5, Enpp1, Epdr1, Epg5, Ergic2, Esr1, Evc, Evc2, Ewsr1, Fam20a, Fam20b, Fblim1, Fbn1, Fbn2, Fbxl22, Fbxo11, Fgf18, Fgf21, Fgf9, Fgfr1, Fgfr3, Flnb,
Fmn1, Fmnl2, Fndc3a, Foxc1, Fstl1, Ftl1, G2e3, Gab2, Gdf5, Ggt1, Ghr, Gli2, Gli3, Glyr1, Gnl1, Golph3, Gp6, Gpc6, Gpr108, Grem1, Gstt1, Gzf1, Hcar1, Hcfc2, Hells,
Hgsnat, Hhipl1, Hmmr, Hoxa11, Hoxa13, Hoxd12, Hyls1, Icos, Idua, Ifitm1, Ifitm5, Ift172, Igf2, Igfbp3, Ihh, Il31, Il6st, Ing4, Inpp4b, Iqce, Iqgap1, Irak2, Irs1, Islr, Itga10,
Itm2c, Jarid2, Jkamp, Kbtbd8, Kcnip3, Kl, Klf10, Klk5, Kpna6, Laptm4a, Lbr, Lbx1, Lep, Lepr, Lgmn, Limk2, Lingo2, Lmna, Lnpk, Lrp5, Lrrk1, Lta, Ltbp3, Ltn1, Mamld1,
Map4k5, Marchf6, Marco, Mas1, Matn3, Mbd5, Med25, Meis3, Mettl23, Mettl6, Mex3c, Micu1, Mir129-2, Mir140, Mir92-1, Mmp13, Mmp9, Mosmo, Mpzl2, Msx2, Mxra7, Myc, Nabp2, Nacc1, Nalf1,
Nek1, Neurod2, Nfxl1, Notch2, Nppc, Npr2, Nr1d1, Nras, Nubp2, Nxn, P2rx7, P2ry14, Pacs2, Pals2, Pank3, Pappa, Pappa2, Pbxip1, Pcdh18, Pcsk5, Pde3b, Pdgfc, Pdlim4, Pdzd8, Pepd,
Pgam5, Pgap4, Pgr, Phex, Phf20l1, Phospho1, Pitx1, Pkdcc, Pkia, Plag1, Plekhm1, Pole4, Postn, Pou2af3, Ppib, Ppm1a, Ppp6c, Prdm14, Prdm4, Prkg2, Prodh, Prpsap2, Prrt2, Prrx1, Pth1r,
Pthlh, Ptp4a1, Ptp4a2, Ptpre, Rab23, Rabgap1, Rai2, Raly, Rasal3, Rbfox1, Rcan2, Rccd1, Rcn1, Rft1, Rnf10, Rnf43, Ror2, Rpl38, Rspo2, Runx2, Ryk, Sc5d, Scarf2, Scube2, Septin5,
Serpinb12, Setd2, Setd3, Sgsh, Sh3bp2, Sh3pxd2b, Shh, Sik3, Slc10a7, Slc13a5, Slc22a17, Slc26a2, Slc29a1, Slc30a4, Slc39a14, Slc7a2, Slc7a8, Smoc1, Smpd3, Socs2, Sox9, Sp8, Sparc, Spata31f3, Spata6,
Spin4, Spn, Spred2, Spry4, Sptbn2, St6gal2, Stard10, Stat1, Stim1, Syngr3, Synm, Syt17, Taf2, Tanc2, Tbx3, Tbx4, Tent5a, Tfpi2, Tg, Thra, Thrb, Tmem125, Tmem237, Tmem256, Tmem63b,
Tmem86a, Tmprss6, Tnf, Tnfrsf11a, Tnfsf11, Tnni1, Tox2, Trex1, Trim30b, Trp53, Ttc28, Tyk2, Ubap2l, Ube2g1, Ube2j1, Ube2j2, Ube3c, Ube4a, Ubr7, Uxs1, Vdr, Vgf, Vkorc1, Vps25, Vps33a,
Wdr19, Wdsub1, Wnt10a, Wnt7a, Wwp1, Xrcc5, Xylt1, Ypel3, Ywhaz, Zbtb16, Zeb1, Zfp260, Zfp831, Zhx3, Zmpste24, Zscan10
